Set: MP_ABNORMAL_VAGINA_ORIFICE_MORPHOLOGY
Species: Mus musculus
Database: MSigDB 2026.2.Mm, Mammalian Phenotype Ontology
Description: any structural anomaly of the median slit located inferior and posterior to the external urethral orifice in the female; the exit for menstrual flow and birth and the entrance for the penis during sexual intercourse; the size and appearance of the vaginal orifice varies inversely with that of the hymen (G. membrane), a thin fold of mucous membrane that surrounds the vaginal orifice
Exact source: MP:0001142

Members (28):
Lhfpl2, Vangl2, Cga, Lrp2, Ddr2, Lhcgr, Bmf, Lztfl1, Gnrh1, Kitl, Tbx3, Pax8, Lep, Mertk, Lepr, Cdkn1c, Kiss1r, Epha1, Ar, Gnrhr, Ovol1, Gata5, Igf2r, Gpc3, Kit,
Fshr, Dhx58, Lbr
